GO term: glycine binding
Species: Bos taurus
Database: Gene Ontology annotations
Description: Binding to glycine, aminoethanoic acid.
Identifier: GO:0016594
Synonyms: aminoacetic acid binding; aminoethanoic acid binding; Gly binding
Parent terms: is a amino acid binding; is a carboxylic acid binding; is a cation binding
Aspect: molecular function
Evidence codes: IBA biological aspect of ancestor; IEA electronic annotation; ISS sequence or structural similarity

Genes annotated directly (3):
- GLRB (glycine receptor beta): contributes to, ISS; IEA | enables, IEA
- GLRA1 (glycine receptor alpha 1): enables, IEA; ISS
- LOC112443696 (glycine N-methyltransferase): enables, IBA

Genes annotated directly: enables, IEA (5):
SRR, GLRA3, GLRA4, GRIN1, GRIN2B
